VER-246608
Homo sapiens, DGIdb

Targets (4):
- PDK1 (pyruvate dehydrogenase kinase 1): inhibitor; GuideToPharmacology
- PDK2 (pyruvate dehydrogenase kinase 2): inhibitor; GuideToPharmacology
- PDK3 (pyruvate dehydrogenase kinase 3): inhibitor; GuideToPharmacology
- PDK4 (pyruvate dehydrogenase kinase 4): inhibitor; GuideToPharmacology
